Organism: Homo sapiens
Source: DisGeNET, all sources
Class: Disease or Syndrome

Score below 0.1, mostly text-mined (6):
- MMP1 (matrix metallopeptidase 1)
- MMP3 (matrix metallopeptidase 3)
- MT-CO2 (mitochondrially encoded cytochrome c oxidase II)
- PTGS2 (prostaglandin-endoperoxide synthase 2)
- CCL2 (C-C motif chemokine ligand 2)
- MTCO2P12 (MT-CO2 pseudogene 12)

Disease: Superior limbic keratoconjunctivitis
UMLS: C0339229
